# GO0032024 positive regulation of insulin secretion

Organism: Homo sapiens
Source: miEAA, miRWalk GO mature

microRNAs (51):
- hsa-let-7b-5p
- hsa-let-7d-5p
- hsa-let-7e-5p
- hsa-miR-1-3p
- hsa-miR-122-5p
- hsa-miR-129-2-3p
- hsa-miR-129-5p
- hsa-miR-130b-3p
- hsa-miR-135a-5p
- hsa-miR-138-5p
- hsa-miR-141-3p
- hsa-miR-145-5p
- hsa-miR-148a-3p
- hsa-miR-148b-3p
- hsa-miR-151a-5p
- hsa-miR-16-5p
- hsa-miR-17-5p
- hsa-miR-181a-5p
- hsa-miR-185-5p
- hsa-miR-186-5p
- hsa-miR-191-5p
- hsa-miR-193b-3p
- hsa-miR-195-5p
- hsa-miR-196a-5p
- hsa-miR-19b-3p
- hsa-miR-204-5p
- hsa-miR-205-5p
- hsa-miR-21-5p
- hsa-miR-221-3p
- hsa-miR-222-3p
- hsa-miR-24-3p
- hsa-miR-26b-5p
- hsa-miR-30b-5p
- hsa-miR-30c-5p
- hsa-miR-31-5p
- hsa-miR-324-5p
- hsa-miR-330-5p
- hsa-miR-335-5p
- hsa-miR-33a-5p
- hsa-miR-340-5p
- hsa-miR-342-3p
- hsa-miR-374b-5p
- hsa-miR-375-3p
- hsa-miR-484
- hsa-miR-7-5p
- hsa-miR-877-3p
- hsa-miR-9-5p
- hsa-miR-93-3p
- hsa-miR-96-5p
- hsa-miR-98-5p
- hsa-miR-99a-5p
